Organism: Homo sapiens
Source: MSigDB 2026.2.Hs, GO biological process

Members (33):
- C1QBP (complement C1q binding protein)
- SFSWAP (splicing factor SWAP)
- SNRPB (small nuclear ribonucleoprotein polypeptides B and B1)
- SNRPG (small nuclear ribonucleoprotein polypeptide G)
- RBMX (RNA binding motif protein X-linked)
- ANGEL2 (angel homolog 2)
- ACIN1 (apoptotic chromatin condensation inducer 1)
- SNRPD2 (small nuclear ribonucleoprotein D2 polypeptide)
- SRSF4 (serine and arginine rich splicing factor 4)
- SNRNP200 (small nuclear ribonucleoprotein U5 subunit 200)
- PTBP3 (polypyrimidine tract binding protein 3)
- SNRPD1 (small nuclear ribonucleoprotein D1 polypeptide)
- PTBP2 (polypyrimidine tract binding protein 2)
- PCBP4 (poly(rC) binding protein 4)
- SRSF12 (serine and arginine rich splicing factor 12)
- AAR2 (AAR2 splicing factor)
- RNPS1 (RNA binding protein with serine rich domain 1)
- RPS13 (ribosomal protein S13)
- SRSF6 (serine and arginine rich splicing factor 6)
- SRSF10 (serine and arginine rich splicing factor 10)
- EFTUD2 (elongation factor Tu GTP binding domain containing 2)
- TMBIM6 (transmembrane BAX inhibitor motif containing 6)
- SRSF7 (serine and arginine rich splicing factor 7)
- RBM20 (RNA binding motif protein 20)
- PRPF8 (pre-mRNA processing factor 8)
- SRSF9 (serine and arginine rich splicing factor 9)
- SNRPF (small nuclear ribonucleoprotein polypeptide F)
- U2AF2 (U2 small nuclear RNA auxiliary factor 2)
- PTBP1 (polypyrimidine tract binding protein 1)
- SNRPE (small nuclear ribonucleoprotein polypeptide E)
- SAP18 (Sin3A associated protein 18)
- SNRPD3 (small nuclear ribonucleoprotein D3 polypeptide)
- RPS26 (ribosomal protein S26)

Gene set: GOBP_NEGATIVE_REGULATION_OF_RNA_SPLICING
negative regulation of RNA splicing
Exact source: GO:0033119
